regulation of synaptic membrane adhesion
Macaca mulatta, Gene Ontology annotations

Any process that modulates the frequency, rate or extent of adhesion between pre- and post-synaptic membranes.

Identifier: GO:0099179
Synonyms: regulation of synapse adhesion between pre- and post-synapse
Parent terms: is a regulation of cell-cell adhesion; is a regulation of synapse organization
Regulates: regulates synaptic membrane adhesion
Aspect: biological process
Evidence codes: IEA electronic annotation

Genes annotated directly (1):
- MDGA1 (MAM domain containing glycosylphosphatidylinositol anchor 1): involved in, IEA
